Organism: Drosophila melanogaster
Source: Gene Ontology annotations
Aspect: molecular function
Evidence codes: IBA biological aspect of ancestor; IEA electronic annotation; IMP mutant phenotype; ISS sequence or structural similarity; NAS non-traceable author statement

Genes annotated directly (3):
- CG32026 (uncharacterized protein): enables, IEA; ISS; IBA
- CG3483 (uncharacterized protein): enables, IEA; ISS; IBA
- Idh3a: enables, IMP PMID:29281828; IEA; ISS; IBA

Complexes and other annotated entities (1):
- Mitochondrial isocitrate dehydrogenase complex (NAD+): enables, NAS PMID:28104670

GO term: isocitrate dehydrogenase (NAD+) activity
Catalysis of the reaction: isocitrate + NAD+ = 2-oxoglutarate + CO2 + NADH.
Identifier: GO:0004449
Synonyms: isocitrate dehydrogenase (NAD) activity; isocitrate:NAD+ oxidoreductase (decarboxylating); NAD dependent isocitrate dehydrogenase activity; NAD isocitrate dehydrogenase activity; NAD isocitric dehydrogenase activity; NAD-linked isocitrate dehydrogenase activity
Parent terms: is a isocitrate dehydrogenase [NAD(P)+] activity
